# copii vesicle coat

Organism: Homo sapiens
Source: Harmonizome dataset COMPARTMENTS Curated Protein Localization Evidence Scores
Set type: cellular component
Association: protein-cellular component associations by integrating evidence from manual literature curation
Measurement: association by literature curation

One of two multimeric complexes that forms a membrane vesicle coat. COPII is best characterized in S. cerevisiae, where the subunits are called Sar1p, Sec13p, Sec31p, Sec23p, and Sec24p. Vesicles with COPII coats are found associated with endoplasmic reticulum (ER) membranes at steady state. (Gene Ontology, GO_0030127)

Genes (10):
- TMED7 (transmembrane p24 trafficking protein 7)
- SEC24C (SEC24 homolog C, COPII component)
- SEC24D (SEC24 homolog D, COPII component)
- SEC31A (SEC31 homolog A, COPII component)
- TICAM2 (TIR domain containing adaptor molecule 2)
- VMA21 (vacuolar ATPase assembly factor VMA21)
- SEC24A (SEC24 homolog A, COPII component)
- SEC24B (SEC24 homolog B, COPII component)
- SEC23A (SEC23 homolog A, COPII component)
- SEC23B (SEC23 homolog B, COPII component)
